GO term: stem cell factor receptor binding
Species: Rattus norvegicus
Database: Gene Ontology annotations
Description: Binding to a stem cell factor receptor (SCFR), a type III transmembrane kinase receptor.
Identifier: GO:0005173
Synonyms: SCFR binding
Parent terms: is a cytokine receptor binding
Aspect: molecular function
Evidence codes: IEA electronic annotation; ISO sequence orthology

Genes annotated directly (4):
- Kitlg (KIT ligand): enables, IEA; ISO
- Sh2b3 (SH2B adaptor protein 3): enables, ISO
- Spred1 (sprouty-related, EVH1 domain containing 1): enables, ISO
- Spred2 (sprouty-related, EVH1 domain containing 2): enables, IEA; ISO

Shown not to apply (1):
- Spred3 (sprouty-related, EVH1 domain containing 3): enables, ISO
